Disease: autosomal dominant distal hereditary motor neuronopathy 2
Species: Homo sapiens
Database: Alliance of Genome Resources disease annotations
Description: An autosomal dominant distal hereditary motor neuronopathy that is characterized by onset of slowly progressive distal limb weakness and atrophy with onset between 15 to 25 years of age and that has material basis in heterozygous mutation in the gene encoding heat-shock 22-kD protein-8 (HSPB8) on chromosome 12q24.
Identifier: DOID:0111206
Synonyms: autosomal dominant adult spinal muscular atrophy IIA; Charcot-Marie-Tooth disease, spinal, IIA; DHMN2A; distal hereditary motor neuronopathy type 2; distal hereditary motor neuronopathy type 2A; distal hereditary motor neuronopathy, type IIA
Parent terms: is a Charcot-Marie-Tooth disease type 2; is a autosomal dominant distal hereditary motor neuronopathy
Evidence codes: IAGP association of genotype and phenotype; IEA electronic annotation

Associated genes (3):
- HSPB8 (heat shock protein family B (small) member 8): implicated via orthology, IEA based on Hspb8 (Mmu) | implicated, IAGP
- CRYAB (crystallin alpha B): implicated via orthology, IEA based on Hsp67Bc (Dme)
- CRYAA (crystallin alpha A): implicated via orthology, IEA based on Hsp67Bc (Dme)
